GO0051044 positive regulation of membrane protein ectodomain proteolysis
Mus musculus, miEAA, miRWalk GO mature

microRNAs (15):
mmu-let-7b-5p, mmu-miR-122-5p, mmu-miR-125b-5p, mmu-miR-146a-5p, mmu-miR-17-5p, mmu-miR-181a-5p, mmu-miR-19b-3p, mmu-miR-24-3p, mmu-miR-26a-5p, mmu-miR-298-5p, mmu-miR-301b-3p, mmu-miR-30e-5p, mmu-miR-351-5p, mmu-miR-425-5p, mmu-mir-483
